Allomyces macrogynus: curated Gene Ontology annotations
Source: UniProt-GOA
Evidence codes: ISS sequence or structural similarity

cytochrome-c oxidase activity (molecular function, GO:0004129)
- COX1 (Cytochrome c oxidase subunit 1): enables, ISS
- COX3 (Cytochrome c oxidase subunit 3): enables, ISS

mitochondrial inner membrane (cellular component, GO:0005743)
- COX1: located in, ISS
- cob (Cytochrome b): located in, ISS
- COX3: located in, ISS
